Organism: Caenorhabditis elegans
Source: WormEnrichr library GO Biological Process GeneRIF
Set type: genes linked to the term through PubMed papers that mention both

Genes (9):
M57.2, fce-1, glb-5, aip-1, fce-2, atfs-1, fntb-1, hmgr-1, pdl-1

Gene set: protein prenylation (GO:0018342)
